Organism: Homo sapiens
Source: Probes & Drugs

Targets (5):
- ACVR1B (activin A receptor type 1B): biochemical pActivity 7.64
- KDR (kinase insert domain receptor): biochemical pActivity 5.61
- MAPK14 (mitogen-activated protein kinase 14): biochemical pActivity 6.32
- RIPK2 (receptor interacting serine/threonine kinase 2): biochemical pActivity 6.96
- TGFBR1 (transforming growth factor beta receptor 1): biochemical pActivity 7.66; cellular pActivity 7.74

Compound: IN-1130
